Organism: Mus musculus
Source: MSigDB 2026.2.Mm, GO biological process

Members (62):
Sarm1, Epha4, Arhgap44, Strn, Pfn1, Cdc42, Camkv, Zdhhc17, Sptb, Cap2, Cln3, Rhoa, Dlgap4, Limk1, Cd44, Dixdc1, Abi3, Agap1, Drd1, Mrtfa, Nf1, Prmt8, Strn4, Cfl1, Myo5b,
Gsk3b, Rhob, Amot, Rapgef2, Ptk2, Rest, Abl1, Filip1, Mrtfb, Rap1b, Cttn, Dlgap3, Tiam1, Ank3, Wasf3, Pgrmc1, Marcks, Cabp1, Stau1, Pfn2, Ctnna2, Itsn1, Pdxp, Kif5b, Dip2a,
Kalrn, Cyfip1, Myh10, Cttnbp2, Cap1, Itpka, Egln1, Baiap2, Mmp9, Wasf1, Chmp2b, Phactr1

Set: GOBP_MODIFICATION_OF_SYNAPTIC_STRUCTURE
modification of synaptic structure
Exact source: GO:0099563
